Organism: Homo sapiens
Source: Enrichr library Virus-Host PPI P-HIPSTer 2020
Set type: human proteins that interact, or are predicted to interact, with a virus or viral protein
Resource: http://phipster.org/

Genes (15):
- SUMO2 (small ubiquitin like modifier 2)
- YWHAH (tyrosine 3-monooxygenase/tryptophan 5-monooxygenase activation protein eta)
- GRB2 (growth factor receptor bound protein 2)
- STAT1 (signal transducer and activator of transcription 1)
- STAT3 (signal transducer and activator of transcription 3)
- FN1 (fibronectin 1)
- YWHAE (tyrosine 3-monooxygenase/tryptophan 5-monooxygenase activation protein epsilon)
- SFN (stratifin)
- NPM1 (nucleophosmin 1)
- YWHAZ (tyrosine 3-monooxygenase/tryptophan 5-monooxygenase activation protein zeta)
- YWHAQ (tyrosine 3-monooxygenase/tryptophan 5-monooxygenase activation protein theta)
- ARHGEF4 (Rho guanine nucleotide exchange factor 4)
- YWHAG (tyrosine 3-monooxygenase/tryptophan 5-monooxygenase activation protein gamma)
- YWHAB (tyrosine 3-monooxygenase/tryptophan 5-monooxygenase activation protein beta)
- SRC (SRC proto-oncogene, non-receptor tyrosine kinase)

Gene set: Human rhinovirus B83 2A
